Testis - Early spermatids (cell type enriched in tissue)
Homo sapiens, Human Protein Atlas

Genes (3991):
AACS, AADACL3, AANAT, AARSD1, AASDHPPT, ABCA13, ABCB11, ABCB6, ABCC11, ABCC12, ABCC2, ABCF2, ABCG4, ABHD1, ABHD12B, ABHD16A, ABHD2, ABHD8, ABITRAM, ABRA, ACADS, ACAT1, ACAT2, ACBD6, ACBD7,
ACCSL, ACER3, ACOT12, ACOT13, ACOT7, ACOXL, ACR, ACRBP, ACRV1, ACSBG2, ACSL1, ACSL5, ACSL6, ACSM6, ACTL6A, ACTN3, ACTR3C, ACTR5, ACTR6, ACTR8, ACTRT3, ACYP1, ADAD1, ADAD2, ADAM18,
ADAM2, ADAM20, ADAM21, ADAM29, ADAM30, ADAM32, ADAM7, ADAMTS6, ADAT1, ADCY10, ADCY8, ADGB, ADGRB3, ADGRD2, ADGRF3, ADH4, ADO, ADRA2A, ADRM1, ADSS1, ADSS2, ADTRP, AFG1L, AFG2A, AGBL1,
AGBL2, AGBL3, AGBL4, AGBL5, AGFG1, AGO4, AGPAT1, AGPAT3, AGPAT4, AGPAT5, AGR2, AGTPBP1, AHCTF1, AHCY, AHI1, AHRR, AHSP, AIM2, AIMP2, AIPL1, AK7, AK8, AK9, AKAP12, AKAP19,
AKAP3, AKAP6, AKNAD1, AKR1C4, AKR1D1, AKR1E2, AKTIP, ALDH1A2, ALDH1L2, ALG1, ALG14, ALG3, ALG5, ALG8, ALG9, ALK, ALKBH3, ALKBH7, ALLC, ALMS1, ALOX15, ALX1, ALYREF, AMDHD2, AMER2,
AMFR, AMN1, AMOTL1, AMZ2, ANAPC10, ANAPC11, ANGEL1, ANK2, ANKAR, ANKEF1, ANKFN1, ANKLE2, ANKMY1, ANKRD12, ANKRD13A, ANKRD28, ANKRD30A, ANKRD30B, ANKRD30BL, ANKRD34C, ANKRD42, ANKRD45, ANKRD50, ANKRD55, ANKRD61,
ANKRD7, ANKS1B, ANKS4B, ANKUB1, ANO3, ANO5, ANTKMT, ANTXRL, ANXA10, AP1M1, AP1M2, AP2B1, AP3B2, AP3M2, AP4M1, AP4S1, AP5S1, APH1B, APLF, APOA5, APOBEC2, APOBEC4, APOF, APOL5, APOM,
AQP11, AQP5, AQP7, AREG, ARF1, ARFGEF3, ARG2, ARHGAP11B, ARHGAP15, ARHGAP24, ARHGAP28, ARHGAP35, ARHGAP40, ARHGAP42, ARHGAP9, ARHGEF2, ARHGEF33, ARHGEF39, ARID2, ARID3A, ARID3C, ARID4B, ARIH1, ARL13A, ARL14EP,
ARL14EPL, ARL2, ARL2BP, ARL3, ARL4A, ARL4D, ARL6, ARL9, ARMC2, ARMC3, ARMC7, ARMC9, ARMH1, ARMH2, ARMS2, ARPC2, ARPC5L, ARRDC5, ARSA, ART5, ARV1, ASAP2, ASB15, ASB17, ASB4,
ASCC2, ASGR1, ASIC2, ASNS, ASRGL1, ASTE1, ASTN1, ASXL1, ASXL2, ASXL3, ATAD1, ATAD2B, ATF2, ATF7IP, ATG10, ATG13, ATG2B, ATG3, ATG4D, ATG7, ATG9A, ATG9B, ATL1, ATMIN, ATP1A3,
ATP1A4, ATP23, ATP2B2, ATP5IF1, ATP5MF, ATP5MG, ATP5PB, ATP5PF, ATP5PO, ATP6V0D1, ATP6V1E2, ATP6V1F, ATP8A2, ATP8B3, ATPAF2, ATRAID, ATRIP, ATRNL1, ATXN2L, ATXN7, ATXN7L1, AUNIP, AURKA, AURKAIP1, AURKC,
AXDND1, B3GALT4, B3GNT5, B4GALNT2, B4GALNT3, B9D1, BABAM1, BABAM2, BACH1, BAG2, BAG5, BAG6, BAP1, BAZ1A, BAZ2B, BBIP1, BBOF1, BBS12, BBS5, BBS9, BCAP29, BCAS2, BCHE, BCKDHA, BCL2L1,
BCL2L11, BCL2L14, BCL2L15, BCL6-AS1, BCL7C, BDNF, BDP1, BEAN1, BEND7, BEST3, BIN2, BIRC5, BLTP3A, BLTP3B, BLZF1, BMERB1, BMP2K, BNC1, BNIP1, BOD1L2, BOLL, BORCS6, BPGM, BPI, BPIFB1,
BPIFC, BRAF, BRAP, BRD3OS, BRD8, BRDT, BRINP2, BRINP3, BRIP1, BRK1, BRMS1, BSCL2, BSX, BTBD1, BTBD10, BTBD16, BTBD6, BTBD8, BTG4, BUB3, BUD13, BUD31, BZW1, C10orf105, C10orf120,
C10orf53, C10orf67, C10orf88, C10orf90, C11orf16, C11orf52, C11orf65, C11orf71, C11orf91, C11orf97, C12orf42, C12orf56, C12orf60, C12orf71, C13orf46, C15orf61, C16orf46, C16orf86, C16orf90, C16orf95, C16orf96, C17orf100, C17orf78, C18orf32, C18orf54,
C19orf18, C19orf44, C19orf47, C19orf67, C1GALT1C1L, C1orf105, C1orf116, C1orf141, C1orf159, C1orf167, C1orf185, C1orf216, C1orf50, C1orf56, C1orf87, C1orf94, C1QTNF3, C20orf96, C21orf58, C22orf15, C22orf23, C22orf31, C22orf42, C2CD3, C2orf42,
C2orf66, C2orf69, C2orf76, C2orf81, C2orf92, C3orf38, C3orf52, C3orf62, C3orf80, C4BPB, C4orf17, C4orf36, C4orf46, C4orf51, C5AR2, C5orf47, C5orf58, C6orf118, C6orf120, C6orf163, C6orf52, C6orf58, C7orf57, C7orf78, C8G,
C8orf48, C8orf58, C8orf88, C8orf89, C9orf153, C9orf40, C9orf43, C9orf57, C9orf78, CA10, CA12, CA3, CAB39L, CABCOCO1, CABLES2, CABYR, CACNA1A, CACNA1C, CACNA1S, CACNA2D3, CACNG3, CACYBP, CAGE1, CALCOCO2, CALCR,
CALHM3, CALM3, CALR3, CAMK4, CAMKMT, CAMKV, CAMLG, CAPN11, CAPN3, CAPRIN1, CAPS2, CAPSL, CAPZA1, CAPZA3, CAPZB, CARD18, CARF, CARNMT1, CARS1, CARTPT, CAST, CATIP, CATSPER1, CATSPER2, CATSPER3,
CATSPER4, CATSPERB, CATSPERD, CATSPERE, CATSPERG, CATSPERH, CATSPERQ, CATSPERT, CATSPERZ, CAVIN3, CAVIN4, CBLL1, CBLL2, CBLN1, CBX5, CC2D2B, CCDC102B, CCDC110, CCDC112, CCDC116, CCDC121, CCDC126, CCDC13, CCDC134, CCDC136,
CCDC138, CCDC142, CCDC146, CCDC148, CCDC150, CCDC154, CCDC157, CCDC158, CCDC166, CCDC169, CCDC170, CCDC171, CCDC174, CCDC175, CCDC178, CCDC18, CCDC180, CCDC181, CCDC182, CCDC183, CCDC186, CCDC191, CCDC192, CCDC24, CCDC27,
CCDC30, CCDC33, CCDC34, CCDC38, CCDC39, CCDC40, CCDC42, CCDC54, CCDC59, CCDC60, CCDC61, CCDC62, CCDC63, CCDC66, CCDC7, CCDC74A, CCDC74B, CCDC77, CCDC81, CCDC82, CCDC83, CCDC86, CCDC87, CCDC88A, CCDC89,
CCDC90B, CCDC91, CCDC92, CCDC97, CCER1, CCHCR1, CCIN, CCL18, CCL20, CCNA1, CCNA2, CCNB2, CCNE1, CCNH, CCNK, CCNO, CCNT1, CCNYL1B, CCPG1, CCR6, CCSER2, CCT2, CCT6B, CCT7, CCT8L2,
CD109, CD163L1, CD19, CD2, CD200R1L, CD207, CD320, CD48, CD55, CDADC1, CDC14A, CDC14C, CDC20, CDC20B, CDC25A, CDC25C, CDC40, CDC42EP3, CDC45, CDC7, CDCA2, CDCA3, CDCA5, CDH10, CDH12,
CDH13, CDH18, CDH20, CDH22, CDHR4, CDIN1, CDK1, CDK14, CDK15, CDK19, CDK20, CDK5R1, CDK5RAP2, CDK7, CDK8, CDKL2, CDKL3, CDKL4, CDKN2A, CDKN2AIP, CDKN2B, CDKN2D, CDKN3, CDNF, CDR2,
CDRT15L2, CEBPG, CEBPZ, CELF3, CELF4, CENPF, CENPL, CENPM, CENPN, CENPS, CENPU, CENPW, CEP104, CEP112, CEP126, CEP128, CEP135, CEP15, CEP152, CEP162, CEP164, CEP170, CEP19, CEP20, CEP250,
CEP295NL, CEP350, CEP41, CEP43, CEP44, CEP55, CEP57, CEP57L1, CEP63, CEP70, CEP76, CEP83, CEP85L, CERKL, CERS3, CERT1, CETN1, CETN3, CFAP100, CFAP107, CFAP119, CFAP126, CFAP141, CFAP157, CFAP161,
CFAP184, CFAP20, CFAP206, CFAP20DC, CFAP210, CFAP221, CFAP251, CFAP263, CFAP276, CFAP298, CFAP299, CFAP300, CFAP36, CFAP43, CFAP44, CFAP45, CFAP46, CFAP47, CFAP52, CFAP53, CFAP54, CFAP57, CFAP58, CFAP61, CFAP65,
CFAP68, CFAP69, CFAP70, CFAP74, CFAP77, CFAP90, CFAP91, CFAP92, CFAP95, CFAP96, CFAP97, CFAP97D1, CFAP99, CFTR, CGRRF1, CHAC2, CHAF1B, CHCHD5, CHCHD6, CHCT1, CHDH, CHKA, CHMP3, CHPT1, CHRM2,
CHRM4, CHRM5, CHRNA1, CHRNB2, CHRNB3, CHRNB4, CHST1, CHST13, CHST8, CIAPIN1, CIB1, CIB2, CIB4, CIBAR1, CILP2, CIMAP1A, CIMAP1C, CIMAP2, CIMAP3, CIMIP1, CIMIP4, CIMIP6, CIMIP7, CINP, CIP2A,
CIROP, CIRSR, CISD1, CIT, CIZ1, CKLF, CKS2, CLBA1, CLCA2, CLCNKA, CLDN16, CLDN17, CLDN34, CLDND1, CLDND2, CLEC16A, CLEC4F, CLEC9A, CLGN, CLHC1, CLIC5, CLIP1, CLIP4, CLNK, CLPP,
CLPX, CLTCL1, CLVS1, CLXN, CMC1, CMC2, CMPK2, CMSS1, CMTM1, CMTM2, CMTR2, CNBD1, CNBD2, CNDP1, CNGA3, CNGA4, CNGB3, CNIH2, CNNM4, CNOT10, CNOT11, CNPY3, CNTD1, CNTF, CNTN2,
CNTN4, CNTN6, CNTNAP4, CNTRL, CNTROB, COA4, COA8, COG8, COIL, COL11A1, COL22A1, COL25A1, COL2A1, COL6A5, COL9A1, COMMD1, COMMD3, COMMD4, COMMD8, COMP, COPRS, COPS3, COPS5, COQ5, COQ6,
COQ9, CORT, COX10, COX5A, COX6A1, COX6B2, COX6C, COX7A2, COX7B2, COX8C, COXFA4L3, CPA5, CPA6, CPAP, CPD, CPEB2, CPHXL, CPLX2, CPNE8, CPS1, CPSF3, CPT1B, CPTP, CPXCR1, CRACD,
CRADD, CRAT, CRBN, CREB1, CREB3, CREM, CRH, CRIP3, CRISP1, CRISP2, CRPPA, CRYBA2, CRYBG1, CRYBG2, CRYBG3, CRYZL1, CSDE1, CSMD1, CSMD3, CSNK1G1, CSNK2A2, CSNK2A2IP, CSNK2B, CSPG5, CSPP1,
CSRP2, CSTF1, CSTPP1, CT83, CTDP1, CTNNA2, CTNNA3, CTNNBIP1, CTNNBL1, CTNND2, CTNS, CTSF, CUL1, CUL2, CUL3, CUTC, CUX2, CWC15, CWC25, CWC27, CWF19L1, CXorf58, CXorf66, CXXC5, CYB5D2,
CYB5R2, CYB5R4, CYLC1, CYLC2, CYLD, CYP19A1, CYP26C1, CYP2C8, CYP2J2, CYP2R1, CYP3A43, DACH1, DALRD3, DAW1, DAZAP1, DBF4, DBI, DCAF10, DCAF15, DCAF5, DCAF6, DCAF7, DCC, DCDC1, DCDC2,
DCDC2B, DCHS1, DCHS2, DCLK3, DCP1B, DCST1, DCST2, DCTN2, DCUN1D1, DDA1, DDC, DDHD1, DDI1, DDIT4L, DDX19B, DDX20, DDX25, DDX27, DDX39A, DDX4, DDX52, DDX53, DEDD, DEF6, DEFB121,
DEFB124, DEFB134, DEMA1, DENND1A, DENND2D, DENND5B, DEPDC1, DEPDC1B, DEPDC4, DEPDC7, DERL2, DERL3, DESI1, DESI2, DEUP1, DGAT1, DGAT2, DGKA, DGKE, DGKI, DHFR, DHRS11, DHRS7B, DHRS7C, DHRS9,
DHX16, DHX30, DHX32, DHX57, DIAPH3, DIO1, DIO2, DIS3, DIS3L2, DISC1, DISP2, DIXDC1, DKK4, DKKL1, DLEC1, DLG2, DLG4, DLGAP2, DLGAP5, DMAC2L, DMBT1, DMRTB1, DNAAF1, DNAAF10, DNAAF11,
DNAAF2, DNAAF3, DNAAF4, DNAAF6, DNAAF8, DNAH1, DNAH10, DNAH12, DNAH14, DNAH17, DNAH2, DNAH6, DNAH7, DNAH8, DNAH9, DNAI1, DNAI2, DNAI3, DNAI4, DNAI7, DNAJA1, DNAJB1, DNAJB12, DNAJB13, DNAJB9,
DNAJC10, DNAJC15, DNAJC18, DNAJC2, DNAJC21, DNAJC24, DNAJC27, DNAJC28, DNAJC30, DNAJC5B, DNAJC5G, DNAL1, DNAL4, DNALI1, DNASE2B, DNHD1, DNM3, DNTT, DNTTIP1, DOC2A, DONSON, DORIP1, DOT1L, DPCD, DPEP2NB,
DPF3, DPH3, DPP4, DPP7, DPP8, DPY19L1, DPY19L2, DPYS, DR1, DRAP1, DRC1, DRC10, DRC11L, DRC12, DRC2, DRC3, DRC4, DRC5, DRC7, DRC8, DRC9, DRD2, DRG1, DSG1, DSG4,
DSN1, DTHD1, DTL, DUS1L, DUS2, DUS3L, DUSP10, DUSP13B, DUSP15, DUSP18, DUSP19, DUXB, DXO, DYDC1, DYDC2, DYM, DYNC2I1, DYNC2I2, DYNC2LI1, DYNLRB2, DYNLT2, DYNLT2B, DYRK3, DYRK4, DZANK1,
DZIP1, E2F2, E2F7, E2F8, EAF1, EAF2, EBAG9, EBLN1, EBNA1BP2, ECRG4, ECT2L, EDARADD, EDDM13, EEF1AKMT2, EEF1AKMT4, EEF1E1, EEFSEC, EFCAB10, EFCAB11, EFCAB12, EFCAB13, EFCAB14, EFCAB3, EFCAB5, EFCAB6,
EFCAB7, EFCAB8, EFCAB9, EFHB, EFHC1, EFHC2, EFL1, EFNB3, EGF, EGLN2, EHBP1, EID3, EIF2B2, EIF2B3, EIF2B4, EIF2D, EIF2S2, EIF2S3B, EIF3F, EIF3G, EIF3H, EIF4E, EIF4E2, EIF4EBP3, EIF4ENIF1,
EIF4G3, EIF5A2, EIF5AL1, EIF6, EIPR1, ELAPOR1, ELAPOR2, ELAVL1, ELAVL4, ELF2, ELFN2, ELL3, ELMO3, ELOA, ELOA2, ELOB, ELOC, ELOF1, ELP5, EMC3, EMC6, EMC7, EMC8, EME1, EML6,
ENKUR, ENO4, ENOX1, ENSG00000285749, ENTHD1, ENTR1, ENTREP3, EPB41L3, EPGN, EPHA10, EPHA5, EPHA6, EPM2A, EPPK1, EQTN, ERCC4, ERCC5, ERCC8, ERFE, ERGIC2, ERGIC3, ERI1, ERI3, ERICH2, ERICH3,
ERICH4, ERICH6, ERICH6B, ERLEC1, ERLIN1, ERMARD, ERMP1, ERO1B, ERVW-1, ESCO1, ESPL1, ESR1, ESRP2, ESRRG, ETDA, ETDB, ETFRF1, EVA1C, EVI5L, EVX2, EWSR1, EXD1, EXD2, EXOC5, EXOSC3,
EXOSC4, EXOSC8, EXOSC9, EXPH5, EYA1, EYA4, EYS, EZH2, F5, FAAH, FAAP24, FABP12, FAF1, FAHD2A, FAHD2B, FAIM2, FAM114A2, FAM117A, FAM135A, FAM135B, FAM149B1, FAM151A, FAM161A, FAM161B, FAM163A,
FAM167A, FAM169A, FAM170A, FAM174A, FAM177A1, FAM181A, FAM184A, FAM186A, FAM186B, FAM194C, FAM204A, FAM209A, FAM209B, FAM216A, FAM217A, FAM217B, FAM220A, FAM221B, FAM222B, FAM227A, FAM227B, FAM228A, FAM228B, FAM229B, FAM237A,
FAM237B, FAM246C, FAM24A, FAM24B, FAM3B, FAM47A, FAM47B, FAM47C, FAM76A, FAM76B, FAM81B, FAM8A1, FAN1, FANCC, FANCF, FANCM, FANK1, FAP, FAR2, FARS2, FARSB, FASTKD4, FAT2, FBF1, FBLL1,
FBN2, FBRS, FBXL13, FBXL14, FBXL16, FBXL2, FBXO10, FBXO15, FBXO16, FBXO25, FBXO33, FBXO36, FBXO43, FBXO45, FBXO7, FBXW10, FBXW10B, FBXW12, FBXW5, FBXW9, FCAMR, FCRL3, FCRL5, FDXACB1, FEM1B,
FEM1C, FER1L5, FER1L6, FETUB, FEZF1, FGA, FGD3, FGD4, FGF14, FGL1, FH, FHAD1, FHDC1, FHIP2A, FHL5, FIBP, FICD, FILIP1L, FIMP1, FKBP3, FKBP4, FKBP6, FKBP7, FLACC1, FLAD1,
FLII, FLT1, FMC1, FMN1, FMO5, FNDC11, FNIP2, FOXB1, FOXD1, FOXD4L1, FOXG1, FOXJ1, FOXK1, FOXL2NB, FOXM1, FOXN4, FOXP2, FPR2, FREM1, FREY1, FRMD3, FRMD4A, FRMD5, FRMD6, FRMPD2,
FSCB, FSD1L, FSIP1, FSIP2, FTMT, FUCA1, FXR1, FYB1, FYB2, FZR1, G2E3, G6PC2, GAA, GAB4, GABARAP, GABRA1, GABRA4, GALNT3, GALNT5, GALNT8, GALNTL5, GALR1, GAPVD1, GARIN2, GAS2,
GAS2L3, GBX1, GCKR, GCNT3, GCSAML, GDAP1L1, GDF5, GDF9, GDPD1, GDPGP1, GEMIN2, GEMIN4, GEMIN6, GET1, GFI1B, GFOD2, GFPT1, GGA1, GGH, GGN, GGNBP2, GGPS1, GGTLC1, GHITM, GID4,
GINM1, GINS1, GIT1, GJA8, GJA9, GJB6, GJB7, GK, GK2, GK3, GKAP1, GLB1L, GLCCI1, GLE1, GLIPR1L1, GLIPR1L2, GLP1R, GLRA3, GLRX2, GLRX3, GLT1D1, GLT6D1, GLT8D1, GLTP, GMCL1,
GMCL2, GMNC, GMNN, GMPS, GNA11, GNA14, GNAT1, GNAT2, GNAT3, GNG3, GNG5, GNL1, GNPAT, GNPNAT1, GOLGA4, GOLGA6A, GOLGA6B, GOLGA6C, GOLGA6D, GOLGA6L10, GOLGA6L2, GOLGA6L7, GOLGA6L9, GOLGA8F, GOLGA8G,
GOLGA8H, GOLGA8J, GOLGA8M, GOLGA8S, GOLGA8T, GOLPH3L, GOSR2, GOT1, GOT1L1, GP6, GPA33, GPANK1, GPAT3, GPATCH11, GPATCH2, GPATCH2L, GPC2, GPD2, GPHRA, GPN1, GPN3, GPR135, GPR137, GPR150, GPR156,
GPR158, GPR160, GPR18, GPR19, GPR25, GPR39, GPR65, GPR68, GPR85, GPR87, GPRC5D, GPRIN2, GPS2, GPSM2, GRAMD1C, GRHL3, GRIA1, GRID2, GRIK1, GRIN2B, GRIN3A, GRINA, GRIP1, GRK3, GRK4,
GRM3, GRM5, GRM7, GRM8, GRP, GSK3B, GSKIP, GSTCD, GSTM3, GSTZ1, GTF2A1L, GTF2A2, GTF2F1, GTF2H1, GTF2H5, GTF3C6, GTPBP8, GTSE1, GTSF1, GUCA1C, GUCY2F, GULP1, GUSB, GYG1, GZF1,
H1-8, H2AJ, H2AZ1, H2BC11, H3-3B, H3-5, HACE1, HACL1, HAGH, HAPSTR1, HARBI1, HASPIN, HAUS6, HAVCR1, HAX1, HBP1, HCFC2, HDAC4, HDAC9, HDDC2, HDGFL1, HDGFL2, HDIP1, HDLBP, HEATR4,
HEATR9, HECW1, HEMGN, HENMT1, HEPACAM2, HERPUD2, HEXIM2, HHIPL2, HHLA2, HIGD2B, HINT1, HINT3, HIPK1, HIPK4, HIRIP3, HJURP, HJV, HK1, HK3, HMBOX1, HMCN1, HMCN2, HMGA2, HMMR, HNF1B,
HNF4A, HNF4G, HNRNPF, HNRNPLL, HOATZ, HOOK1, HORMAD2, HOXA11, HOXA3, HOXA5, HOXD8, HPSE2, HROB, HS3ST3B1, HSBP1, HSF1, HSF2BP, HSF5, HSPA14, HSPA2, HSPA4L, HSPB7, HSPB9, HSPBAP1, HTATIP2,
HTR1D, HTR5A, HTR7, HVCN1, HYCC1, HYDIN, HYKK, HYLS1, HYOU1, IAH1, IAPP, IBA57, ICA1, IDE, IFT122, IFT140, IFT172, IFT20, IFT22, IFT27, IFT38, IFT43, IFT54, IFT56, IFT57,
IFT70A, IFT70B, IFT74, IFT81, IFT88, IFTAP, IGBP1C, IGF2BP2, IGF2BP3, IGFL2, IGHMBP2, IGHV1-24, IGLL1, IGLV3-21, IGSF10, IGSF11, IHO1, IK, IKZF3, IKZF4, IL12RB2, IL13, IL13RA2, IL17D, IL17F,
IL17RD, IL20RB, IL21, IL21R, IL23A, IL23R, IL31RA, IL4I1, IL5RA, IL7, IMMP1L, INA, INAFM2, ING1, ING2, INHBC, INO80B, INO80C, INO80E, INPP1, INPP4B, INPP5K, INSC, INSL6, INTS1,
INTS6, INTS7, IPO13, IPO4, IPO5, IPO8, IQANK1, IQCC, IQCE, IQCH, IQCK, IQCM, IQCN, IQGAP2, IQUB, IRAK1BP1, ISCA1, ISLR2, ISOC2, ITCH, ITGAE, ITGB3BP, ITK, ITPKA, ITPRID1,
ITPRIPL1, IZUMO1, IZUMO3, IZUMO4, JAKMIP2, JHY, JKAMP, JMJD4, JPT1, KANSL1L, KANSL3, KARS1, KASH5, KAT5, KAT7, KATNA1, KATNAL1, KATNAL2, KATNB1, KATNIP, KBTBD3, KCMF1, KCNA10, KCNB2, KCNC1,
KCNF1, KCNH1, KCNH5, KCNH7, KCNJ15, KCNMA1, KCNQ5, KCNRG, KCNT2, KCNU1, KCNV2, KCP, KCTD16, KCTD17, KCTD19, KDELR2, KDM3A, KDM4D, KDM5B, KHDRBS3, KIAA0319, KIAA0408, KIAA0586, KIAA0753, KIAA0825,
KIAA1328, KIAA1586, KIAA2012, KIAA2013, KIF15, KIF18A, KIF23, KIF24, KIF26B, KIF27, KIF2A, KIF2B, KIF2C, KIF3A, KIF3B, KIF4B, KIF5B, KIF6, KIF9, KIFC3, KISS1, KIZ, KLB, KLF17, KLF4,
KLF5, KLHDC10, KLHDC3, KLHDC4, KLHDC7A, KLHDC9, KLHL10, KLHL11, KLHL27, KLHL41, KLHL7, KLK15, KLRC4, KLRK1, KMO, KNCN, KNSTRN, KPNA2, KPNA3, KPNA5, KRABD1, KRI1, KRT23, KRT72, KRT85,
KRT86, KRTAP21-2, KRTAP5-7, KRTAP5-9, KRTCAP2, KSR2, KTN1, KXD1, KYNU, L2HGDH, LACTB, LACTB2, LAMB4, LAMC2, LAMP3, LANCL1, LANCL2, LARGE2, LARP1B, LATS2, LCA5L, LCMT1, LCORL, LDHAL6A, LDHAL6B,
LDHC, LDLRAD4, LECT2, LEF1, LEKR1, LEMD2, LENG1, LEPROTL1, LETM2, LGALS8, LGI1, LGR6, LHPP, LHX2, LIAS, LIAT1, LIG3, LIMCH1, LIMD2, LIN28A, LIN28B, LIN54, LIN7A, LINGO2, LIPJ,
LIPT1, LIPT2, LMLN, LMNB1, LMNB2, LMNTD1, LMX1A, LNP1, LNPK, LNX1, LOC112694756, LOC122394732, LOC122539214, LOC647264, LOXL1, LPAR6, LPGAT1, LPO, LRFN2, LRFN4, LRGUK, LRIT1, LRIT3, LRP1B, LRP2BP,
LRR1, LRRC1, LRRC10B, LRRC18, LRRC20, LRRC23, LRRC27, LRRC28, LRRC34, LRRC36, LRRC37A3, LRRC37B, LRRC39, LRRC3B, LRRC4, LRRC43, LRRC46, LRRC49, LRRC51, LRRC52, LRRC53, LRRC56, LRRC59, LRRC63, LRRC69,
LRRC7, LRRC71, LRRC73, LRRC74A, LRRC74B, LRRC8B, LRRC8C, LRRC9, LRRCC1, LRRD1, LRRFIP2, LRRIQ1, LRRIQ3, LRRIQ4, LRRK1, LRRTM3, LRTM3, LRWD1, LSM12, LSM3, LSM4, LURAP1, LUZP2, LVRN, LY6G5C,
LY6G6D, LY6G6F, LYAR, LYG2, LYPD4, LYPD6B, LYPLA1, LYRM1, LYRM4, LYRM7, LYSMD2, LYZL1, LYZL2, LYZL4, LYZL6, LZIC, LZTFL1, MACO1, MAD1L1, MAD2L1BP, MAD2L2, MAEL, MAF1, MAGI1, MAGI3,
MAK, MALL, MAP1LC3B, MAP2K2, MAP3K14, MAP3K19, MAP3K9, MAP6, MAP6D1, MAP7, MAPK10, MAPK13, MAPK15, MAPK6, MAPK8, MAPK8IP1, MAPKAP1, MAPKBP1, MAPRE3, MARCHF10, MARCHF11, MARCHF3, MARCHF7, MARCHF8, MARVELD2,
MAST1, MAST2, MAT1A, MATCAP2, MBD1, MBD3L1, MBTD1, MCHR2, MCIDAS, MCM4, MCMDC2, MCOLN2, MCPH1, MCRIP2, MCTP2, MDGA2, MDH1B, MDH2, MDP1, MEA1, MECOM, MED12L, MED13, MED21, MED26,
MED7, MEGF11, MEI4, MEIG1, MEIOC, MEMO1, MEP1A, MEPCE, MESP1, MEST, METAP2, METTL14, METTL21A, METTL21C, METTL22, METTL23, METTL24, METTL3, METTL6, MEX3C, MFAP3L, MFF, MFSD11, MFSD6L, MGAM2,
MGAT4C, MGAT4D, MGAT5B, MIA3, MICALL1, MIEF1, MIEN1, MIP, MIPOL1, MKKS, MKRN1, MKRN2, MLF1, MLIP, MLLT10, MLST8, MMAA, MMACHC, MMADHC, MMEL1, MMP20, MMP24OS, MMRN1, MMS22L, MNS1,
MOBP, MOCS3, MOK, MON1A, MORF4L1, MORN1, MORN2, MORN5, MOS, MOV10L1, MOXD1, MPC1L, MPC2, MPHOSPH9, MPI, MPL, MPP2, MPP7, MPST, MRGBP, MRGPRG, MRLN, MRM3, MROH2A, MROH2B,
MROH5, MROH8, MROH9, MRPL14, MRPL17, MRPL18, MRPL21, MRPL22, MRPL28, MRPL3, MRPL34, MRPL36, MRPL39, MRPL40, MRPL42, MRPL43, MRPL46, MRPL47, MRPL51, MRPL52, MRPL54, MRPL9, MRPS11, MRPS15, MRPS17,
MRPS21, MRPS22, MRPS24, MRPS25, MRPS30, MRPS33, MRPS7, MRPS9, MRRF, MRTO4, MS4A13, MS4A14, MS4A18, MS4A5, MS4A6E, MS4A8, MSANTD1, MSH4, MSI1, MSMB, MSRA, MSTO1, MTA1, MTCH2, MTCL3,
MTF1, MTFR1, MTFR1L, MTFR2, MTHFSD, MTIF3, MTMR2, MTMR6, MTNAP1, MTNR1A, MTNR1B, MTO1, MTOR, MTPAP, MTRF1L, MTRFR, MTTP, MTX1, MTX2, MUC1, MUC15, MUC16, MUC19, MUC4, MVK,
MXD1, MYBL1, MYBPC1, MYCBP, MYCBPAP, MYG1, MYH1, MYH15, MYNN, MYO15A, MYO16, MYO18B, MYO1A, MYO3A, MYO3B, MYO5B, MYO9A, MYOCOS, MYPOP, NAA11, NAA20, NAA80, NAALADL1, NAALADL2, NABP1,
NABP2, NACA2, NADK2, NAF1, NAGK, NAGS, NAP1L4, NAPRT, NAPSA, NBAS, NBPF20, NBPF3, NBPF4, NBPF6, NBR1, NCAPH, NCBP2L, NCR3LG1, NDC80, NDE1, NDFIP2, NDNF, NDRG3, NDUFA12, NDUFA2,
NDUFA3, NDUFA8, NDUFA9, NDUFAF1, NDUFAF2, NDUFAF3, NDUFAF5, NDUFAF7, NDUFB10, NDUFB3, NDUFB4, NDUFB6, NDUFB9, NDUFC1, NDUFC2, NDUFS6, NDUFS7, NDUFS8, NDUFV2, NDUFV3, NEBL, NECAB3, NECTIN3, NEDD1, NEFM,
NEK10, NEK11, NEK2, NEK3, NEK4, NEK5, NELFE, NELL1, NEMP2, NEURL1, NEUROD1, NEUROD4, NEUROG2, NF2, NFATC3, NFS1, NFU1, NFXL1, NFYA, NGLY1, NHEJ1, NHERF1, NICN1, NIP7, NKAPL,
NKD1, NKIRAS1, NKX1-1, NKX3-2, NKX6-1, NLGN1, NLK, NLRC3, NLRP14, NMBR, NME5, NME7, NME8, NME9, NMNAT3, NOAZFP, NOL10, NOL12, NOL4, NOL4L, NOL7, NOS1AP, NOSIP, NOTCH2NLA, NOX5,
NOXRED1, NPHP1, NPIPB6, NPIPB8, NPL, NPRL2, NPTX1, NPY5R, NR1H3, NR3C2, NR4A2, NRG1, NRG3, NRG4, NRIP3, NRL, NRM, NRXN1, NRXN3, NSA2, NSMCE1, NSMCE3, NSRP1, NSUN4, NSUN7,
NT5C1B, NT5C3B, NT5DC4, NTAN1, NTMT1, NTN1, NTRK3, NUB1, NUCB2, NUDCD1, NUDT1, NUDT21, NUDT4, NUDT6, NUF2, NUP155, NUP188, NUP210L, NUP214, NUP35, NUP42, NUP50, NUP58, NUP62, NUP88,
NUP98, NUSAP1, NUTM1, NUTM2F, NUTM2G, NWD1, NXPE1, NXPH2, OARD1, OASL, OCSTAMP, ODAD1, ODAD2, ODAD3, ODAD4, ODC1, ODF2, ODF4, OGFOD2, OIP5, OIT3, OLA1, OLAH, OLR1, OOEP,
OPN3, OPN5, OPRL1, OPRM1, OPTN, OR10D3, OR10J1, OR10Z1, OR14A2, OR14J1, OR14L1, OR1F1, OR1L8, OR2AK2, OR2AT4, OR2C3, OR2F1, OR2H1, OR2J2, OR2J3, OR2L13, OR2L2, OR51A7, OR52D1, OR52N2,
OR56A1, OR56A3, OR5B21, OR5H1, OR5H14, OR5V1, OR6B1, OR6B2, OR6F1, OR7D4, OR7E24, OR8A1, OR8B12, OR8B2, OR8B3, OR8D1, OR8G3, OR8G5, OR9H1, ORC1, ORC2, ORC3, ORMDL2, OSBP2, OSCP1,
OSER1, OSGIN2, OTOA, OTOG, OTUD4, OTUD7B, OVCH1, OVGP1, OVOL1, OVOL2, OXLD1, OXNAD1, OXR1, OXSM, PA2G4, PABPC1, PABPC3, PACRG, PACRGL, PACS1, PADI1, PAF1, PAFAH1B1, PAH, PAIP2,
PAIP2B, PALS2, PANK2, PAOX, PAPOLB, PAQR3, PAQR5, PAQR9, PARP6, PARP8, PATE4, PAX3, PBK, PBX4, PC, PCBP3, PCDH10, PCDH15, PCDH17, PCDH20, PCDH8, PCDHA10, PCDHA11, PCDHA12, PCDHA13,
PCDHA2, PCDHA3, PCDHA4, PCDHA5, PCDHA8, PCDHA9, PCDHB1, PCDHB12, PCDHB16, PCDHB2, PCDHB3, PCDHB5, PCDHB6, PCDHB7, PCDHB8, PCDHGC4, PCGF1, PCGF5, PCID2, PCK2, PCM1, PCMT1, PCNA, PCSK4, PCYT2,
PDCD2L, PDCD5, PDCL2, PDE10A, PDE11A, PDE1A, PDE1C, PDE3B, PDE6A, PDE6D, PDHA2, PDILT, PDK1, PDP1, PDRG1, PDSS1, PDXDC1, PDXK, PDYN, PDZD8, PDZD9, PEBP4, PELO, PENK, PEX10,
PEX11A, PEX11G, PEX13, PEX16, PEX3, PEX5L, PFDN4, PFDN5, PFDN6, PFKP, PFN4, PGAM5, PGAP2, PGBD4, PGBDF, PGK2, PGLYRP3, PGP, PHC2, PHF1, PHF20, PHF7, PHGDH, PHKG2, PHLDB3,
PHOSPHO2, PHTF1, PHYHIPL, PIAS1, PIAS2, PIAS4, PIBF1, PIERCE1, PIERCE2, PIEZO2, PIGB, PIGBOS1, PIGF, PIGN, PIGU, PIGV, PIH1D2, PIK3CG, PIK3R3, PIK3R6, PIN1, PINK1, PINX1, PIP4K2C, PIP5K1C,
PITPNM3, PIWIL1, PJVK, PKD2L1, PKD2L2, PKDREJ, PKHD1, PKIG, PKMYT1, PKNOX1, PLA2G12B, PLA2G4E, PLA2G6, PLAAT1, PLAAT5, PLAC8L1, PLAGL2, PLCD4, PLCH1, PLCL1, PLCXD2, PLCZ1, PLEKHA1, PLEKHA3, PLEKHA6,
PLEKHD1, PLEKHF2, PLEKHJ1, PLEKHM2, PLEKHO1, PLEKHS1, PLIN1, PLK1, PLK2, PLK4, PLPPR1, PLS1, PLSCR2, PMM1, PMS1, PNLDC1, PNMA1, PNPLA6, POC1A, POC1B, POC5, POFUT3, POFUT4, POLB, POLD2,
POLD3, POLG2, POLH, POLK, POLL, POLR1B, POLR1D, POLR2D, POLR2I, POLR3C, POM121L12, POM121L2, POMP, POMT1, POP4, POPDC1, POPDC3, POTEA, POTEC, POTED, POTEI, POU2AF1, POU2AF2, POU4F2, POU5F2,
PP2D1, PPA2, PPEF1, PPEF2, PPFIA1, PPFIA2, PPFIBP2, PPHLN1, PPIL6, PPM1A, PPM1D, PPM1E, PPM1G, PPP1CC, PPP1R11, PPP1R12C, PPP1R13B, PPP1R1C, PPP1R2, PPP1R27, PPP1R2B, PPP1R35, PPP1R36, PPP1R42, PPP1R7,
PPP2R1B, PPP2R2C, PPP2R3C, PPP2R5A, PPP2R5C, PPP2R5E, PPP3CC, PPP3R2, PPP4R1, PPP4R4, PPP6C, PPP6R1, PPP6R2, PRADC1, PRAMEF11, PRAMEF2, PRB3, PRCP, PRICKLE1, PRKAA1, PRKACG, PRKAR2A, PRKD3, PRKN, PRKRA,
PRMT2IP, PRMT8, PRMT9, PROK2, PROKR2, PROM1, PROSER1, PROSER3, PROX1, PRPF18, PRPH, PRPS1L1, PRPSAP2, PRR15L, PRR16, PRR19, PRR22, PRR27, PRR29, PRR30, PRRC2A, PRRX2, PRSS12, PRSS51, PRSS54,
PRSS55, PRTG, PRUNE1, PSD3, PSENEN, PSKH1, PSMA4, PSMA6, PSMA8, PSMB11, PSMB6, PSMB7, PSMC1, PSMC2, PSMC3, PSMC3IP, PSMC4, PSMC5, PSMD11, PSMD14, PSMD4, PSMD6, PSMD7, PSMD8, PSME3,
PSME3IP1, PSME4, PSMF1, PSMG1, PSMG2, PSORS1C1, PTCHD3, PTDSS2, PTEN, PTGER4, PTGES3L, PTHLH, PTPMT1, PTPN20, PTPRQ, PTPRT, PTRH1, PTRHD1, PTTG1, PTTG1IP2, PURG, PWWP3A, PXDNL, PXYLP1, PYROXD1,
PZP, QPCTL, QRICH2, QRSL1, R3HCC1, R3HCC1L, RAB11A, RAB11FIP5, RAB1A, RAB27B, RAB28, RAB32, RAB36, RAB37, RAB3IL1, RAB3IP, RAB4A, RAB5IF, RAB8B, RABEPK, RABGAP1L, RABGEF1, RABIF, RABL2A, RACGAP1,
RAD17, RAD21L1, RAD23B, RAD51, RAD51AP1, RAD51C, RADIL, RAE1, RAG2, RAI14, RALGPS1, RALGPS2, RANBP1, RANBP17, RANBP3, RANBP9, RAP1GDS1, RAPGEF6, RARS2, RASGEF1C, RASSF8, RBBP6, RBFOX1, RBKS, RBM15,
RBM15B, RBM27, RBM7, RBMXL2, RCAN1, RCOR3, RDH10, RDH14, RDH16, RDM1, REC114, REC8, REDIC1, REEP3, REEP4, REG4, RER1, RETREG1, RETREG2, REXO2, REXO5, RFESD, RFFL, RFPL4B, RFX1,
RFX2, RFX3, RFX4, RFX7, RFX8, RGCC, RGL4, RGPD3, RGPD4, RGPD8, RGR, RGS22, RGS6, RGS8, RGSL1, RHBDD1, RHBDD2, RIBC2, RIIAD1, RIMBP2, RIMBP3, RIMBP3B, RIMBP3C, RIMS1, RIOK1,
RIOK3, RIPOR2, RLBP1, RLN1, RLN2, RMDN2, RMND5B, RMP24, RNASE11, RNASE12, RNF10, RNF11, RNF113B, RNF114, RNF125, RNF126, RNF133, RNF138, RNF139, RNF141, RNF148, RNF168, RNF175, RNF181, RNF183,
RNF19A, RNF19B, RNF20, RNF225, RNF228, RNF32, RNF38, RNF41, RNF6, RNF7, RNFT1, RNFT2, RNGTT, ROPN1, ROPN1B, ROPN1L, RORB, RP1, RPF1, RPF2, RPGRIP1, RPGRIP1L, RPH3A, RPL10L, RPL26L1,
RPL36AL, RPL39L, RPP30, RPP38, RPUSD3, RSBN1L, RSPH1, RSPH10B, RSPH10B2, RSPH14, RSPH3, RSPH4A, RSPH6A, RSPH9, RSPO4, RSRC1, RTKN2, RTN4, RTP1, RTP2, RTRAF, RUBCNL, RUMY1, RUNX2, RUSC2,
RUVBL2, RWDD2A, RXFP2, RXYLT1, SAA2, SAA4, SAAL1, SAC3D1, SACK1B, SACK1F, SAE1, SAG, SAMD13, SAMD15, SAMD3, SAP130, SAP18, SAR1B, SAV1, SAXO1, SAXO2, SAXO3, SAXO4, SAXO5, SAXO6,
SAYSD1, SBDS, SBF1, SBK2, SBSPON, SCAND3, SCCPDH, SCG5, SCGB1D4, SCGB2B2, SCIN, SCLT1, SCML4, SCN10A, SCN3A, SCNM1, SCUBE2, SDE2, SDHAF3, SDHB, SDK1, SDK2, SDR42E2, SEC14L1, SEC22A,
SEC23B, SECISBP2, SEL1L2, SELENOS, SEM1, SEMG2, SENP1, SENP2, SENP8, SEPTIN10, SEPTIN12, SEPTIN3, SEPTIN4, SERAC1, SERBP1, SERINC3, SERPINB11, SERPINB3, SERPINB4, SERPINB5, SERPINB6, SESN3, SETD3, SETD4, SETD9,
SEZ6L, SF3A1, SFMBT1, SFXN4, SGMS2, SGO2, SH2B3, SH2D5, SH2D7, SH3BGR, SH3GL3, SH3GLB1, SH3YL1, SHARPIN, SHCBP1L, SHE, SHH, SHISA7, SHMT1, SHOC1, SHOX2, SI, SIAH1, SIDT1, SIGLEC15,
SIGLECL1, SIK3, SIL1, SIM1, SIMC1, SINHCAF, SIRAL1, SIRPB1, SIRPG, SIRT1, SIRT4, SIVA1, SKA1, SKAP1, SKAP2, SKIC8, SLAIN2, SLC10A4, SLC12A1, SLC12A2, SLC12A6, SLC13A3, SLC15A4, SLC16A7, SLC17A1,
SLC17A4, SLC17A5, SLC1A2, SLC1A5, SLC22A14, SLC22A16, SLC22A23, SLC22A7, SLC24A5, SLC25A10, SLC25A19, SLC25A2, SLC25A28, SLC25A31, SLC25A33, SLC25A35, SLC25A39, SLC25A46, SLC25A51, SLC25A52, SLC26A3, SLC26A4, SLC26A8, SLC27A4, SLC27A5,
SLC2A14, SLC2A5, SLC2A8, SLC30A1, SLC30A10, SLC32A1, SLC34A2, SLC35E4, SLC35G1, SLC35G3, SLC36A3, SLC37A1, SLC38A6, SLC38A9, SLC39A3, SLC3A1, SLC44A5, SLC49A3, SLC4A10, SLC4A1AP, SLC4A4, SLC4A8, SLC51B, SLC5A1, SLC5A2,
SLC5A8, SLC60A2, SLC6A13, SLC6A15, SLC6A16, SLC6A2, SLC6A4, SLC6A5, SLC71A1, SLC7A13, SLC7A7, SLC9A2, SLC9B1, SLC9C1, SLC9C2, SLCO1C1, SLCO3A1, SLCO4C1, SLCO6A1, SLIRP, SLIT1, SLITRK3, SLTM, SLU7, SLX4,
SMAP1, SMARCA2, SMARCA4, SMC2, SMC6, SMCO1, SMDT1, SMG7, SMG9, SMIM12, SMIM19, SMIM2, SMIM21, SMIM22, SMIM23, SMIM36, SMIM42, SMIM45, SMIM48, SMIM9, SMPD2, SMURF1, SMURF2, SNAP29, SNAP47,
SNAP91, SNAPC3, SNAPC5, SNCAIP, SNRNP35, SNRPA1, SNRPC, SNTG1, SNTG2, SNTN, SNU13, SNUPN, SNW1, SNX13, SNX14, SNX19, SNX24, SNX3, SNX31, SOBP, SOCS7, SOFU1, SOHLH2, SORCS3, SOSTDC1,
SOX10, SOX30, SOX5, SOX6, SP140, SP2, SPA17, SPACA1, SPACA4, SPACA7, SPACDR, SPAG1, SPAG16, SPAG17, SPAG5, SPAG6, SPAG8, SPAG9, SPAM1, SPATA1, SPATA16, SPATA17, SPATA2, SPATA21, SPATA22,
SPATA25, SPATA31A1, SPATA31C1, SPATA31C2, SPATA31D1, SPATA31D3, SPATA31E1, SPATA31F1, SPATA31G1, SPATA33, SPATA4, SPATA45, SPATA46, SPATA6, SPATA6L, SPATA7, SPATA9, SPATS1, SPATS2, SPCS1, SPDL1, SPDYA, SPDYE3, SPDYE4, SPEF1,
SPEF2, SPEGNB, SPESP1, SPHK2, SPHKAP, SPINDOC, SPINK2, SPINT2, SPIRE1, SPMAP1, SPMAP2L, SPMIP10, SPMIP11, SPMIP2, SPMIP4, SPMIP7, SPOCK3, SPPL2B, SPPL3, SPRTN, SPRYD7, SPSB2, SPSB4, SPTA1, SPTBN2,
SPZ1, SRD5A2, SRP54, SRPK1, SRPK2, SRPRB, SRRM4, SRRT, SRSF12, SSBP1, SSH2, SSMEM1, SSNA1, SSR2, SSUH2, SSX2IP, ST3GAL3, ST7L, ST8SIA1, ST8SIA2, ST8SIA5, STAB2, STAC3, STAM2, STAMBPL1,
STAP1, STARD10, STARD6, STAT4, STIP1, STK11, STK16, STK17A, STK17B, STK31, STK32C, STK33, STK35, STK36, STK39, STKLD1, STMN1, STMN2, STN1, STPG1, STPG2, STPG4, STRADA, STRBP, STT3B,
STX18, STX2, STX5, STX8, STXBP5, STYX, STYXL1, SUGCT, SUGP1, SUGP2, SULF1, SULT6B1, SUN3, SUN5, SUPT20H, SUPT3H, SURF2, SUV39H2, SVBP, SVIP, SVOPL, SWT1, SYCE1, SYCE1L, SYCE2,
SYCE3, SYMPK, SYN3, SYNGR4, SYNJ2BP, SYNRG, SYPL1, SYT13, SYT16, SYT5, TAC3, TACC3, TADA3, TAF10, TAF1L, TAF4, TAF9, TAFA1, TAFA2, TAFA3, TAFA4, TAPT1, TAS1R1, TAS2R1, TASP1,
TAT, TBATA, TBC1D1, TBC1D10B, TBC1D12, TBC1D15, TBC1D26, TBC1D28, TBC1D30, TBC1D31, TBC1D32, TBK1, TBL2, TBL3, TBP, TBPL1, TBX15, TBX4, TCEA2, TCEANC2, TCF20, TCFL5, TCP1, TCP10L, TCP11,
TCP11L1, TDP1, TDRD10, TDRD7, TDRKH, TEAD2, TECPR2, TECR, TEDDM1, TEKT1, TEKT2, TEKT3, TEKT4, TEKT5, TEKTL1, TENM4, TENT4B, TENT5C, TENT5D, TERB1, TERB2, TES, TESC, TESK2, TESMIN,
TEX2, TEX22, TEX26, TEX261, TEX264, TEX29, TEX30, TEX36, TEX47, TEX50, TEX51, TEX55, TEX9, TFAM, TFAP2B, TFB1M, TFDP2, TFIP11, TGFA, TGIF2LX, TGIF2LY, TGM3, TGM4, TGM7, THAP10,
THAP2, THAP5, THAP6, THAP9, THG1L, THOC1, THOC5, THOC7, THOP1, THPO, THSD8, THTPA, THUMPD3, TIFAB, TIGD4, TIMM23, TIMM50, TIMM9, TIPARP, TIPIN, TJP3, TKFC, TKTL2, TLCD1, TLCD3B,
TLE4, TLK2, TLR3, TM4SF20, TM6SF1, TMA16, TMBIM4, TMC1, TMC5, TMC7, TMCO2, TMCO5A, TMDD1, TMEFF1, TMEM106A, TMEM108, TMEM116, TMEM117, TMEM120A, TMEM125, TMEM126A, TMEM132D, TMEM132E, TMEM139, TMEM144,
TMEM183A, TMEM200C, TMEM202, TMEM212, TMEM215, TMEM217, TMEM219, TMEM225, TMEM225B, TMEM231, TMEM232, TMEM233, TMEM247, TMEM254, TMEM38B, TMEM45A, TMEM52B, TMEM63C, TMEM67, TMEM74B, TMEM81, TMEM89, TMEM95, TMF1, TMIGD3,
TMPRSS11A, TMPRSS11E, TMPRSS12, TMPRSS7, TNC, TNFAIP6, TNFRSF17, TNFRSF21, TNFSF11, TNIP3, TNKS, TNNI3K, TNPO3, TNR, TOE1, TOM1, TOM1L1, TOMM20L, TOMM22, TOMT, TOP1MT, TOP6BL, TOPBP1, TOR1AIP1, TOR1B,
TOR2A, TP53I3, TP53RK, TP53TG3D, TP53TG5, TPD52L3, TPGS2, TPH2, TPK1, TPP2, TPPP3, TPR, TPRG1, TPRKB, TPTE2, TRABD2A, TRAC, TRAIP, TRAM1, TRAM2, TRAPPC12, TRAPPC14, TRAPPC2B, TRAPPC2L, TRAPPC3,
TRAPPC3L, TRAPPC5, TRAPPC6B, TRBV16, TRBV17, TRBV27, TRBV6-7, TRBV6-8, TRBV9, TRDN, TRGC2, TRIL, TRIM13, TRIM14, TRIM24, TRIM28, TRIM33, TRIM36, TRIM37, TRIM39, TRIM46, TRIM55, TRIM58, TRIM59, TRIM61,
TRIM66, TRIM69, TRIML1, TRIP12, TRIP13, TRMT1L, TRMT5, TROAP, TRPA1, TRPC7, TRPM1, TRPM8, TRPS1, TRPT1, TSACC, TSBP1, TSGA10, TSGA10IP, TSGA13, TSN, TSNAXIP1, TSPAN19, TSPEAR, TSPO2, TSSC4,
TSSK1B, TSSK4, TTBK2, TTC12, TTC16, TTC21A, TTC22, TTC23L, TTC27, TTC28, TTC29, TTC34, TTC39A, TTC39C, TTC4, TTC6, TTI2, TTK, TTLL11, TTLL13, TTLL4, TTLL5, TTLL6, TTLL7, TTLL9,
TTR, TUBA3C, TUBA3D, TUBB1, TUBB4B, TUBE1, TUBG1, TUBGCP4, TUFM, TULP2, TUSC1, TUT7, TXLNB, TXNDC9, TXNL4A, TYMS, TYSND1, TYW2, TZMP1, UAP1, UBAC1, UBAP1, UBAP2, UBB, UBC,
UBE2C, UBE2D2, UBE2J1, UBE2J2, UBE2L5, UBE2M, UBE2N, UBE2R2, UBE2S, UBE2T, UBE2U, UBE2V1, UBE2V2, UBIAD1, UBL3, UBL7, UBN1, UBN2, UBQLN3, UBR7, UBXN1, UBXN10, UBXN11, UBXN6, UBXN8,
UCHL3, UCP3, UFC1, UFD1, UFSP2, UGT1A6, UGT2B10, UGT3A1, ULK2, ULK4, UMODL1, UNC13B, UNC13C, UNC5CL, UNC5D, UNC79, UPF3A, UPK2, UQCC2, UQCR10, UQCRB, UQCRC1, UQCRFS1, URAD, USH2A,
USP1, USP15, USP16, USP2, USP25, USP29, USP30, USP32, USP37, USP38, USP4, USP42, USP43, USP44, USP46, USP5, USP50, USP6NL, USP7, USPL1, UTP11, UTP18, UTRN, UTS2B, VAMP8,
VARS1, VASH2, VAV3, VCF1, VCPKMT, VDAC2, VDAC3, VEPH1, VKORC1L1, VPS13A, VPS28, VPS35L, VPS37A, VRK2, VRK3, VRTN, VSX2, VTI1B, VWA2, VWA3A, VWA3B, VWA5B1, VWA8, WARS1, WASF1,
WASHC3, WBP11, WDFY4, WDR20, WDR24, WDR26, WDR31, WDR37, WDR43, WDR48, WDR49, WDR5, WDR53, WDR54, WDR62, WDR64, WDR70, WDR83, WDR87, WDR88, WDR93, WDR97, WDTC1, WEE1, WFDC11,
WFDC3, WIPI2, WIZ, WNT10A, WNT2, WNT7A, WNT8A, WNT8B, XIRP2, XKR3, XPNPEP3, XPO6, XRCC1, XRCC2, XRRA1, XYLT2, YAE1, YBEY, YBX1, YBX2, YBX3, YEATS4, YIPF2, YPEL1, YPEL5,
YY1AP1, ZAN, ZAR1, ZBBX, ZBTB17, ZBTB20, ZBTB32, ZBTB42, ZBTB44, ZBTB48, ZC2HC1C, ZC3H10, ZC3H11B, ZC3H11D, ZC3H14, ZC3H3, ZC3H8, ZCCHC13, ZCCHC14, ZCCHC2, ZCCHC8, ZCRB1, ZCWPW2, ZDHHC1, ZDHHC12,
ZDHHC13, ZDHHC2, ZDHHC20, ZDHHC23, ZDHHC3, ZDHHC4, ZDHHC5, ZEB1, ZER1, ZFAND4, ZFAND6, ZFHX2, ZFHX4, ZFP30, ZFP64, ZFP91, ZFR2, ZFTRAF1, ZG16, ZHX3, ZIC5, ZIM2, ZIM3, ZKSCAN4, ZKSCAN8P1,
ZMAT4, ZMYM4, ZMYM5, ZMYND10, ZMYND12, ZMYND15, ZNF100, ZNF101, ZNF124, ZNF165, ZNF18, ZNF184, ZNF19, ZNF20, ZNF200, ZNF213, ZNF214, ZNF222, ZNF225, ZNF233, ZNF239, ZNF273, ZNF277, ZNF329, ZNF35,
ZNF354A, ZNF367, ZNF385D, ZNF391, ZNF396, ZNF398, ZNF410, ZNF415, ZNF420, ZNF433, ZNF438, ZNF440, ZNF451, ZNF454, ZNF461, ZNF473, ZNF474, ZNF479, ZNF485, ZNF487, ZNF507, ZNF541, ZNF544, ZNF546, ZNF555,
ZNF563, ZNF565, ZNF567, ZNF568, ZNF569, ZNF57, ZNF570, ZNF573, ZNF574, ZNF578, ZNF585A, ZNF596, ZNF599, ZNF607, ZNF609, ZNF610, ZNF614, ZNF622, ZNF628, ZNF646, ZNF653, ZNF664, ZNF669, ZNF675, ZNF677,
ZNF683, ZNF689, ZNF692, ZNF705A, ZNF706, ZNF709, ZNF713, ZNF722, ZNF723, ZNF746, ZNF763, ZNF766, ZNF782, ZNF79, ZNF790, ZNF800, ZNF821, ZNF829, ZNF839, ZNF846, ZNF85, ZNF879, ZNF892, ZNFX1, ZNHIT3,
ZNRD2, ZNRF2, ZP1, ZPBP, ZPBP2, ZPR1, ZRANB1, ZSCAN1, ZSCAN2, ZSCAN29, ZSCAN31, ZSCAN9, ZSWIM2, ZW10, ZWILCH, ZWINT
